microRNA set: endonucleolytic cleavage involved in tRNA processing (GO:1905267)
Species: Mus musculus
Database: miEAA, GO Annotations indirect mature

microRNAs (3):
mmu-miR-137-3p, mmu-miR-21a-5p, mmu-miR-590-5p
